Organism: Caenorhabditis elegans
Source: WormBase anatomy annotations

Genes expressed here (1):
- egl-5 (Homeobox protein egl-5): WBPaper00003426; WBPaper00005923

Structure: V6R.pppa hermaphrodite
Postembryonic large hypodermal syncytium, hermaphrodite
Identifier: WBbt:0004230
Parent terms: is a hyp7 precursor cell
